Organism: Homo sapiens
Source: Harmonizome dataset PFOCR Pathway Figure Associations 2024
Set type: pathway
Association: protein-pathway associations extracted from figures in published literature
Measurement: association by literature curation

Genes (8):
- EIF4E (eukaryotic translation initiation factor 4E)
- GAS2 (growth arrest specific 2)
- MDM2 (MDM2 proto-oncogene)
- PTEN (phosphatase and tensin homolog)
- RHEB (Ras homolog, mTORC1 binding)
- RPS6 (ribosomal protein S6)
- TSC1 (TSC complex subunit 1)
- TSC2 (TSC complex subunit 2)

Gene set: PMC3248149__F3
Insights into 4E-BP1 and p53 mediated regulation of accelerated cell senescence (Pathway Figure Optical Character Recognition, )
Study: PMC3248149
Link: https://pfocr.wikipathways.org/figures/PMC3248149__F3.html
